# Acquired Hypogammaglobulinemia

Organism: Homo sapiens
Source: DisGeNET, all sources
Class: Disease or Syndrome

Score 0.3 or more (11):
TNFRSF13B ICOS NFKB2 TNFRSF13C CD19 NFKB1 IL21 CR2 IKZF1 MS4A1 CD81

Score below 0.1, mostly text-mined (78):
SH2D1A MBL2 RAG1 TNFSF13B FOXP3 APCS CD40 CD40LG IFNG IL2 IL2RA IL4 IL6 IL10 ISG20 TNF TNFSF13 ADIPOQ IGAD1 AICDA ACTB XIAP BCL2 BCL6 BLK
BTK CAMLG TNFRSF8 CD38 LRBA CHIT1 CCR7 CTLA4 DPP4 DUSP5 FCGRT FCN2 HFE HLA-C HLA-DQB1 IFNA1 IFNA13 IL5 IRF4 ITGAX ITK KIR2DS1 KIR3DL2 LTA MRC1
SERPINA1 POU2AF1 PTPRC RAG2 CCL19 STAT5A STAT5B TCOF1 TRBV20OR9-2 TERT TP53 UCHL1 VAV1 ARHGEF7 ANP32B SWAP70 CLEC16A IGHV3-75 ASCC1 SBDS TLR9 IFNK NOD2 NEIL1 CARD11
NLRP12 IRF2BP2 H3P40

UMLS: C2936664
